# Oxymetazoline hydrochloride

Organism: Homo sapiens
Source: DSigDB
Evidence: approved drug, PubChem bioassay activity

Targets (13):
- ABCB1 (ATP binding cassette subfamily B member 1)
- ADRA1A (adrenoceptor alpha 1A)
- ADRA1B (adrenoceptor alpha 1B)
- ADRA1D (adrenoceptor alpha 1D)
- ADRA2A (adrenoceptor alpha 2A)
- ADRA2B (adrenoceptor alpha 2B)
- ADRA2C (adrenoceptor alpha 2C)
- DRD2 (dopamine receptor D2)
- DRD3 (dopamine receptor D3)
- HTR1A (5-hydroxytryptamine receptor 1A): EC50 0.07 uM
- HTR1E (5-hydroxytryptamine receptor 1E)
- HTR5A (5-hydroxytryptamine receptor 5A)
- KCNH2 (potassium voltage-gated channel subfamily H member 2): Potency 11.2202 uM
